GO term: negative regulation of corticotropin secretion
Species: Homo sapiens
Database: Gene Ontology annotations
Description: Any process that stops, prevents, or reduces the frequency, rate or extent of the regulated release of corticotropic hormone from a cell.
Identifier: GO:0051460
Synonyms: down regulation of adrenocorticotropin secretion; down-regulation of adrenocorticotropin secretion; downregulation of adrenocorticotropin secretion; negative regulation of ACTH secretion; negative regulation of adrenocorticotropic hormone secretion; negative regulation of adrenocorticotropin secretion
Parent terms: is a negative regulation of multicellular organismal process; is a regulation of corticotropin secretion; is a negative regulation of peptide hormone secretion
Regulates: negatively regulates corticotropin secretion
Aspect: biological process
Evidence codes: IBA biological aspect of ancestor; IDA direct assay; IEA electronic annotation

Genes annotated directly (1):
- CRHBP (corticotropin releasing hormone binding protein): involved in, IDA (occurs in acidophil cell of pars distalis of adenohypophysis; has participant POMC) PMID:1846945; IBA; IEA
